Organism: Homo sapiens
Source: Harmonizome dataset HMDB Metabolites of Enzymes
Set type: metabolite
Association: protein-metabolite associations by manual literature curation
Measurement: association by literature curation

Genes (34):
APOA1, APOA4, APOA5, APOB, APOC3, APOE, CD36, CEL, CES1, CETP, CPT1A, CPT1B, CPT2, DGAT1, DGAT2, LIPA, LIPC, LIPE, LIPF, LIPG, LPL, MGLL, MOGAT1, MOGAT2, MOGAT3,
MTTP, P4HB, PLB1, PNLIP, PNLIPRP1, PNLIPRP2, PNPLA3, PNPLA4, SLC27A1

Gene list: TG(18:1(11Z)/18:3(6Z,9Z,12Z)/24:1(15Z))
Link: http://www.hmdb.ca/metabolites/HMDB49413
